Gene list: PMC8390644-41467 2021 25107 MOESM6 ESM.xlsx-Primed BRG1-KD Significant-Gene AR
Species: Homo sapiens
Database: Enrichr library Rummagene transcription factors
Study: PMC8390644
Set type: gene sets mined from supplementary tables of open-access papers
Resource: https://rummagene.com/

Genes (185):
HBA1, GREM2, FMN2, SLC44A3, CELSR3, SOX17, CCDC183, CXCR4, EXOC3L1, CLDN5, CASP8, DLX2, FGF8, SCN9A, TNFRSF11B, NETO1, RBP1, CLIP4, FOLR1, CD79B, ACSBG1, CRYBA4, NEGR1, LIM2, HRH2,
NRCAM, PPP1R17, TMEM266, H1-5, MFAP5, SLC28A2, CYP1B1, CD53, FGF10, CPLX1, UQCRHL, DACH1, EPN3, LRP10, SULT1A2, SDSL, CCDC92, S100A4, FAM222A, SGCG, COMMD3-BMI1, CRHBP, CNR1, NCR1, CD7,
H3C13, PCP4L1, UCMA, HHIP, CYP2F2P, SNCG, ATP12A, GRM4, HOPX, ADCY5, CD27, SGPP2, SLC51A, IFITM3, LTC4S, PRB2, SULT1A1, PCDH9, PCSK2, GNGT2, CMKLR1, TRIM54, SGCA, GATA4, MFRP,
S100A14, TSGA10IP, TDRD5, PRB4, ADGRG6, FBN2, RASGRP4, STARD8, SEMA3D, CCR7, PVALB, DYSF, ADAMTS5, PRB3, CYP2B6, PTGS1, SIT1, UQCRH, LGR5, RASSF10, CYP2F1, PLA2G3, COX4I2, PRH2, SULT1A3,
DOCK8, ABI3, SEMA3C, PLAGL1, GNG8, JOSD2, MATN3, SULT1A4, H2BC13, PARP10, PDE6G, OXTR, AMOT, PRH1, LHFPL6, ITGA9, CA2, TNMD, C1QTNF5, SMARCA4, BMPER, RXRG, SPAG6, LCP1, TTC29,
NRG4, NTNG2, FGF17, INKA1, CFP, LRRN4, BMI1, PABIR3, SLC13A4, CCKBR, FABP6, PRB1, H3C15, EMILIN1, HBA2, DUSP26, ATOH1, IFITM2, SPP1, WNT1, PCSK9, LGALS3BP, AKR1C4, PMEL, CARD11,
H3C14, EIF4E1B, GPSM3, F8, AKR1C2, LGALS12, XKR7, NT5E, GATA6, DLX5, C1R, PRDM1, PROS1, ST8SIA4, CSGALNACT1, H2AC7, LCK, ACTL6B, ISL1, COLEC12, MEIS1, PLXNA2, AKR1C3, CRLF1, THY1,
NTN1, AKR1C1, SEMA3E, FOXA2, CHRNA9, S100A3, TMEM150C, TCL1B, RASL11B, TMEM238
